# histone H3R2 demethylase activity

Organism: Sus scrofa
Source: Gene Ontology annotations
Aspect: molecular function
Evidence codes: IEA electronic annotation

Catalysis of the removal of the methyl group from a modified arginine residue at position 2 of the histone H3 protein. This is a dioxygenase reaction that is dependent on Fe(II) and 2-oxoglutarate.

Genes annotated directly (1):
- JMJD6 (jumonji domain containing 6, arginine demethylase and lysine hydroxylase): enables, IEA

Identifier: GO:0033746
Synonyms: histone demethylase activity (H3-R2 specific); histone H3-methyl-arginine-2 demethylase activity; histone H3-R2 demethylase activity; histone H3R2me demethylase activity
Parent terms: is a 2-oxoglutarate-dependent dioxygenase activity; is a histone H3 demethylase activity
